Organism: Mus musculus
Source: miEAA, GO Annotations indirect mature

microRNAs (36):
mmu-miR-106b-5p, mmu-miR-10a-5p, mmu-miR-1188-5p, mmu-miR-139-5p, mmu-miR-146a-3p, mmu-miR-146a-5p, mmu-miR-146b-5p, mmu-miR-17-5p, mmu-miR-1941-5p, mmu-miR-23a-3p, mmu-miR-24-3p, mmu-miR-27a-3p, mmu-miR-29b-3p, mmu-miR-3071-5p, mmu-miR-329-3p, mmu-miR-338-5p, mmu-miR-344-3p, mmu-miR-344c-3p, mmu-miR-34a-3p, mmu-miR-34a-5p, mmu-miR-34c-5p, mmu-miR-362-3p, mmu-miR-380-3p, mmu-miR-466d-5p, mmu-miR-466i-3p,
mmu-miR-466i-5p, mmu-miR-466k, mmu-miR-466l-5p, mmu-miR-466q, mmu-miR-467a-5p, mmu-miR-500-3p, mmu-miR-501-3p, mmu-miR-541-5p, mmu-miR-654-3p, mmu-miR-878-5p, mmu-miR-9-5p

microRNA set: apoptotic process involved in embryonic digit morphogenesis (GO:1902263)
